# positive regulation of type I interferon production

Organism: Xenopus laevis
Source: Gene Ontology annotations
Aspect: biological process
Evidence codes: ISS sequence or structural similarity

Any process that activates or increases the frequency, rate, or extent of type I interferon production. Type I interferons include the interferon-alpha, beta, delta, episilon, zeta, kappa, tau, and omega gene families.

Genes annotated directly (1):
- gapdh.S (glyceraldehyde-3-phosphate dehydrogenase S homeolog): acts upstream of or within, ISS

Further genes annotated to more specific terms (3):
- ikbke.L (inhibitor of nuclear factor kappa B kinase subunit epsilon L homeolog)
- tlr3.L (toll like receptor 3 L homeolog)
- tbk1.L (TANK binding kinase 1 L homeolog)

Identifier: GO:0032481
Synonyms: positive regulation of type I IFN production; up regulation of type I interferon production; up-regulation of type I interferon production; upregulation of type I interferon production
Parent terms: is a positive regulation of cytokine production; is a regulation of type I interferon production
Regulates: positively regulates type I interferon production
Child terms with annotated genes: positive regulation of interferon-beta production (3)
